Gene list: Establishment of Protein Localization to Vacuole (GO:0072666)
Species: Homo sapiens
Database: Enrichr library GO Biological Process 2026
Set type: genes annotated to a Gene Ontology biological process
Resource: http://www.geneontology.org/

Genes (19):
- AP3D1 (adaptor related protein complex 3 subunit delta 1)
- HGS (hepatocyte growth factor-regulated tyrosine kinase substrate)
- MON2 (MON2 regulator of endosome-to-Golgi trafficking)
- MVB12A (multivesicular body subunit 12A)
- MVB12B (multivesicular body subunit 12B)
- PIK3R4 (phosphoinositide-3-kinase regulatory subunit 4)
- PTPN23 (protein tyrosine phosphatase non-receptor type 23)
- SNF8 (SNF8 subunit of ESCRT-II)
- STAM (signal transducing adaptor molecule)
- STAM2 (signal transducing adaptor molecule 2)
- TSG101 (tumor susceptibility 101)
- UBAP1 (ubiquitin associated protein 1)
- VPS25 (vacuolar protein sorting 25 homolog)
- VPS28 (VPS28 subunit of ESCRT-I)
- VPS36 (vacuolar protein sorting 36 homolog)
- VPS37A (VPS37A subunit of ESCRT-I)
- VPS37B (VPS37B subunit of ESCRT-I)
- VPS37C (VPS37C subunit of ESCRT-I)
- VPS37D (VPS37D subunit of ESCRT-I)
